dehydration
Mus musculus, Mouse Genome Informatics, Mammalian Phenotype annotations of single-gene genotypes

excessive water loss from the body or from an organ or bodily part

Identifier: MP:0001429
Parent terms: is a abnormal fluid regulation

Genes whose perturbation gives this phenotype (81):
- Abca12 (ATP-binding cassette, sub-family A member 12): Abca12<tm1Shzu>/Abca12<tm1Shzu> PMID:18632686; Abca12<el12>/Abca12<el12> PMID:18802465; Abca12<smsk>/Abca12<smsk> PMID:27551807
- Alox12b (arachidonate 12-lipoxygenase, 12R type): Alox12b<mmy>/Alox12b<mmy> PMID:17429434; Alox12b<tm1.1Krie>/Alox12b<tm1.1Krie> PMID:17403930
- Aloxe3 (arachidonate lipoxygenase 3): Aloxe3<tm1.2Krie>/Aloxe3<tm1.2Krie> PMID:22832496
- Aprt (adenine phosphoribosyl transferase): Aprt<tm1Vri>/Aprt<tm1Vri> PMID:9776749
- Aqp1 (aquaporin 1): Aqp1<tm1Ask>/Aqp1<tm1Ask> PMID:9468475
- Aqp2 (aquaporin 2): Aqp2<tm1Ask>/Aqp2<tm1Ask> PMID:11035038; Aqp2<tm1(cre)Blyg>/Aqp2<tm1(cre)Blyg> PMID:17229678
- Arx (aristaless related homeobox): Arx<tm1Pgr>/Y PMID:14561778
- Atcay (ATCAY kinesin light chain interacting caytaxin): Atcay<ji>/Atcay<ji> PMID:14556008
- Atp6v0a4 (ATPase, H+ transporting, lysosomal V0 subunit A4): Atp6v0a4<tm1.1Fekf>/Atp6v0a4<tm1.1Fekf> PMID:22872862
- Avp (arginine vasopressin): Avp<tm1Hari>/Avp<tm1Hari> PMID:19297548
- B4galt1 (UDP-Gal:betaGlcNAc beta 1,4- galactosyltransferase, polypeptide 1): B4galt1<tm1Shur>/B4galt1<tm1Shur> PMID:9013935
- Bmal1 (basic helix-loop-helix ARNT like 1): Bmal1<tm1Bra>/Bmal1<tm1Bra> PMID:15739187
- Bsnd (barttin CLCNK type accessory beta subunit): Bsnd<tm1.1Tjj>/Bsnd<tm1.1Tjj> PMID:18833191
- Cacna2d2 (calcium channel, voltage-dependent, alpha 2/delta subunit 2): Cacna2d2<tm1Svi>/Cacna2d2<tm1Svi> PMID:15331424
- Casp14 (caspase 14): Casp14<tm1Wdec>/Casp14<tm1Wdec> PMID:17515931
- Casr (calcium-sensing receptor): Casr<tm1Ces>/Casr<tm1Ces> PMID:7493018
- Cdkn2c (cyclin dependent kinase inhibitor 2C): Cdkn2c<tm1Yxi>/Cdkn2c<tm1Yxi> PMID:9744866
- Cers3 (ceramide synthase 3): Cers3<tm1.1Rsnd>/Cers3<tm1.1Rsnd> PMID:22038835
- Chrng (cholinergic receptor, nicotinic, gamma polypeptide): Chrng<tm1Mtak>/Chrng<tm1Mtak> PMID:12101101
- Cldn1 (claudin 1): Cldn1<tm1Sts>/Cldn1<tm1Sts> PMID:11889141
- Cldn7 (claudin 7): Cldn7<tm1Yche>/Cldn7<tm1Yche> PMID:19759267
- Dgat2 (diacylglycerol O-acyltransferase 2): Dgat2<tm1Far>/Dgat2<tm1Far> PMID:14668353; Dgat2<tm1Lex>/Dgat2<tm1Lex>
- Diaph1 (diaphanous related formin 1): Diaph1<tm1Asal>/Diaph1<tm1Asal> PMID:17699759
- E2f4 (E2F transcription factor 4): E2f4<tm1Lees>/E2f4<tm1Lees> PMID:10983976
- E2f5 (E2F transcription factor 5): E2f5<tm1Dli>/E2f5<tm1Dli> PMID:9553039
- Egfr (epidermal growth factor receptor): Egfr<tm1Wag>/Egfr<tm1Wag> PMID:7618085
- Epb42 (erythrocyte membrane protein band 4.2): Epb42<tm1Llp>/Epb42<tm1Llp> PMID:10359562
- Fan1 (FANCD2/FANCI-associated nuclease 1): Fan1<tm1a(KOMP)Wtsi>/Fan1<tm1a(KOMP)Wtsi> PMID:27026368
- Fcgr2b (Fc receptor, IgG, low affinity IIb): Fcgr2b<tm1Ttk>/Fcgr2b<tm1Ttk> PMID:10981970
- Fermt1 (fermitin family member 1): Fermt1<tm1Ref>/Fermt1<tm1Ref> PMID:19057668
- Fkbp8 (FK506 binding protein 8): Fkbp8<tm1Kei>/Fkbp8<tm1Kei> PMID:18459960
- Flnb (filamin, beta): Flnb<skm2>/Flnb<skm2> PMID:23979929
- Gabbr1 (gamma-aminobutyric acid type B receptor subunit 1): Gabbr1<tm1Dgen>/Gabbr1<tm1Dgen>
- Gad1 (glutamate decarboxylase 1): Gad1<tm1Mrc>/Gad1<tm1Mrc> PMID:9326630
- Gba1 (glucosylceramidase beta 1): Gba1<tm2Rlp>/Gba1<tm2Rlp> PMID:9482915
- Gfus (GDP-L-fucose synthase): Gfus<tm1Jbl>/Gfus<tm1Jbl> PMID:12186857
- Glis3 (GLIS family zinc finger 3): Glis3<tm1.2Chan>/Glis3<tm1.2Chan> PMID:21786021
- Hap1 (huntingtin-associated protein 1): Hap1<tm1Hay>/Hap1<tm1Hay> PMID:11971876
- Htr2c (5-hydroxytryptamine (serotonin) receptor 2C): Htr2c<tm1.1Eme>/Y PMID:20394819
- Igf2bp1 (insulin-like growth factor 2 mRNA binding protein 1): Igf2bp1<Gt(OST33739)Lex>/Igf2bp1<Gt(OST33739)Lex> PMID:15121863
- Ins2 (insulin II): Ins2<tm1Delt>/Ins2<+> PMID:15587270
- Itga3 (integrin alpha 3): Itga3<tm1Jak>/Itga3<tm1Jak> PMID:8951069
- Itgb4 (integrin beta 4): Itgb4<tm1Fgg>/Itgb4<tm1Fgg> PMID:9670011
- Kcne1 (potassium voltage-gated channel, Isk-related subfamily, member 1): Kcne1<tm1Sfh>/Kcne1<tm1Sfh> PMID:11438691
- Kcnj1 (potassium inwardly-rectifying channel, subfamily J, member 1): Kcnj1<tm1Ges>/Kcnj1<tm1Ges> PMID:12122007
- Kcnj10 (potassium inwardly-rectifying channel, subfamily J, member 10): Kcnj10<tm1Lst>/Kcnj10<tm1Lst> PMID:11466414
- Kcnj2 (potassium inwardly-rectifying channel, subfamily J, member 2): Kcnj2<tm1Swz>/Kcnj2<tm1Swz> PMID:10904001
- Kl (klotho): Kl<m1Anu>/Kl<m1Anu>
- Klf4 (Kruppel-like transcription factor 4 (gut)): Klf4<tm1Efu>/Klf4<tm1Efu> PMID:10431239
- Krt1 (keratin 1): Krt1<Mhdadsk12>/Krt1<Mhdadsk12> PMID:16528356
- Lrrc7 (leucine rich repeat containing 7): Lrrc7<Tg(Myl2-TSPYL)1Sich>/Lrrc7<Tg(Myl2-TSPYL)1Sich> PMID:31582721
- Map1b (microtubule-associated protein 1B): Map1b<tm1Prop>/Map1b<tm1Prop> PMID:11121433
- Mex3a (mex3 RNA binding family member A): Mex3a<tm1.1(KOMP)Vlcg>/Mex3a<tm1.1(KOMP)Vlcg> PMID:32052574
- Mmut (methylmalonyl-Coenzyme A mutase): Mmut<tm1Cpv>/Mmut<tm1Cpv> PMID:17937813
- Msi1 (musashi RNA-binding protein 1): Msi1<tm1Okn>/Msi1<tm1Okn> PMID:12407178
- Neurod1 (neurogenic differentiation 1): Neurod1<tm1Mjts>/Neurod1<tm1Mjts> PMID:9308961
- Neurog3 (neurogenin 3): Neurog3<tm1Fgu>/Neurog3<tm1Fgu> PMID:10677506
- Npr3 (natriuretic peptide receptor 3): Npr3<tm1Unc>/Npr3<tm1Unc> PMID:10377427
- Nr3c2 (nuclear receptor subfamily 3, group C, member 2): Nr3c2<tm1Gsc>/Nr3c2<tm1Gsc> PMID:9689096
- Nr4a2 (nuclear receptor subfamily 4, group A, member 2): Nr4a2<tm1Niko>/Nr4a2<tm1Niko> PMID:9608532
- Opa3 (optic atrophy 3): Opa3<m1Votr>/Opa3<m1Votr> PMID:18222992
- Pcca (propionyl-Coenzyme A carboxylase, alpha polypeptide): Pcca<tm1Tmiy>/Pcca<tm1Tmiy> PMID:11461925
- Pdx1 (pancreatic and duodenal homeobox 1): Pdx1<tm1Cvw>/Pdx1<tm1Cvw> PMID:8631275; Pdx1<tm2Cvw>/Pdx1<tm2Cvw> PMID:8631275; Pdx1<tm2Cvw>/Pdx1<tm3Cvw> PMID:16418487
- Pkp1 (plakophilin 1): Pkp1<tm2d(KOMP)Wtsi>/Pkp1<tm2d(KOMP)Wtsi> PMID:27033150
- Pou2f2 (POU domain, class 2, transcription factor 2): Pou2f2<tm1Bal>/Pou2f2<tm1Bal> PMID:8096198
- Prss8 (serine protease 8 (prostasin)): Prss8<Gt(IST10122F12)Tigm>/Prss8<Gt(IST10122F12)Tigm> PMID:22952456
- Ren1 (renin 1 structural): Ren1<tm1Tkh>/Ren1<tm1Tkh> PMID:15563565
- Sall3 (spalt like transcription factor 3): Sall3<tm1Apm>/Sall3<tm1Apm> PMID:15282310
- Scd2 (stearoyl-Coenzyme A desaturase 2): Scd2<tm1Myz>/Scd2<tm1Myz> PMID:16118274
- Slc4a1 (solute carrier family 4 (anion exchanger), member 1): Slc4a1<tm1Llp>/Slc4a1<tm1Llp> PMID:17409310
- Slc6a9 (solute carrier family 6 (neurotransmitter transporter, glycine), member 9): Slc6a9<tm1Betz>/Slc6a9<tm1Betz> PMID:14622582
- Snrpn (small nuclear ribonucleoprotein N): Snrpn<tm2Cbr>/Snrpn<+> PMID:9590284
- Spink1 (serine peptidase inhibitor, Kazal type 1): Spink1<tm1Kymm>/Spink1<tm1Kymm> PMID:16083722
- Spink5 (serine peptidase inhibitor, Kazal type 5): Spink5<tm1Drh>/Spink5<tm1Drh> PMID:15590704; Spink5<Tn(Pgk2-sb10,sb-Tyr)1498Ove>/Spink5<Tn(Pgk2-sb10,sb-Tyr)1498Ove> PMID:15466487
- St14 (suppression of tumorigenicity 14 (colon carcinoma)): St14<tm1Bug>/St14<tm1Bug> PMID:12032844
- Tgfb3 (transforming growth factor, beta 3): Tgfb3<tm1Doe>/Tgfb3<tm1Doe> PMID:7493021
- Tgm1 (transglutaminase 1, K polypeptide): Tgm1<tm1Kfyn>/Tgm1<tm1Kfyn> PMID:9448282
- Tpp1 (tripeptidyl peptidase I): Tpp1<tm1Dgen>/Tpp1<tm1Dgen>
- Trp63 (transformation related protein 63): Trp63<tm1Sin>/Trp63<tm1Sin> PMID:22274697
- Zfp423 (zinc finger protein 423): Zfp423<tm1.2Ngc>/Zfp423<tm1.2Ngc> PMID:16943432
- Zfp750 (zinc finger protein 750): Zfp750<tm1b(EUCOMM)Wtsi>/Zfp750<tm1b(EUCOMM)Wtsi> PMID:37115925
